cdp-diacylglycerol biosynthetic process
Homo sapiens, Harmonizome dataset GO Biological Process Annotations 2015

The chemical reactions and pathways resulting in the formation of CDP-diacylglycerol, CDP-1,2-diacylglycerol, a substance composed of diacylglycerol in glycosidic linkage with cytidine diphosphate. (Gene Ontology, GO_0016024)

Link: http://amigo.geneontology.org/amigo/term/GO:0016024
Set type: biological process

Genes (13):
CDS1, AGPAT2, AGPAT3, LCLAT1, AGPAT4, AGPAT1, GPAT3, TAMM41, AGPAT5, GPAM, CDS2, GPAT2, GPAT4
